Gene set: 19224407-Table1
Species: Homo sapiens
Database: Harmonizome dataset GeneSigDB Published Gene Signatures
Study: PMID:19224407
Link: http://genesigdb.org/genesigdb/signaturedetail.jsp?signatureId=19224407-Table1
Set type: PubMedID
Association: gene-PubMedID associations by PubMedID of publication reporting gene signature
Measurement: association by data aggregation

Genes (20):
- NR4A2 (nuclear receptor subfamily 4 group A member 2)
- SNCAIP (synuclein alpha interacting protein)
- FKBP5 (FKBP prolyl isomerase 5)
- SORT1 (sortilin 1)
- LPL (lipoprotein lipase)
- APOD (apolipoprotein D)
- OMD (osteomodulin)
- PDK4 (pyruvate dehydrogenase kinase 4)
- ZNF331 (zinc finger protein 331)
- DPT (dermatopontin)
- EPHA4 (EPH receptor A4)
- DBP (D-box binding PAR bZIP transcription factor)
- NEGR1 (neuronal growth regulator 1)
- FABP4 (fatty acid binding protein 4)
- SOCS2 (suppressor of cytokine signaling 2)
- CTNNB1 (catenin beta 1)
- HRH1 (histamine receptor H1)
- KLF4 (KLF transcription factor 4)
- CASK (calcium/calmodulin dependent serine protein kinase)
- COL10A1 (collagen type X alpha 1 chain)
